small fiber neuropathy
Homo sapiens, Rat Genome Database disease ontology annotations

A neuropathy that solely or predominantly affects small myelinated A-delta (Aδ) fibers and unmyelinated C fibers resulting in sensory changes, autonomic dysfunction, or both. Common symptoms include burning, sharp and/or deep pain, allodynia, hyperalgesia, thermal and pinprick hypoesthesia, dry mouth, dry eyes, constipation, bladder incontinence, orthostatic dizziness, sexual dysfunction, red or white skin discoloration, or trouble sweating.

Identifier: DOID:0070701
Synonyms: SFN; small fiber neuropathies; Small Fibre Neuropathies; Small Fibre Neuropathy; small nerve fiber neuropathy
Parent terms: is a neuropathy
Evidence codes: IAGP association of genotype and phenotype

Genes annotated directly (1):
- HLA-DQB1 (major histocompatibility complex, class II, DQ beta 1): IAGP PMID:16053028
